neuron cellular homeostasis (GO:0070050)
Drosophila melanogaster, FlyEnrichr library GO Biological Process GeneRIF

Set type: genes linked to the term through PubMed papers that mention both

Genes (9):
- 5-HT2B (5-hydroxytryptamine (serotonin) receptor 2B)
- barc (barricade)
- DJ-1alpha (DJ-1alpha)
- fh (frataxin)
- Idh (Isocitrate dehydrogenase)
- Ir76b (Ionotropic receptor 76b)
- PlexB (Plexin B)
- Sema2b (Semaphorin 2b)
- spz3 (spatzle 3)
